Organism: Homo sapiens
Source: ChEA3 tissue library, heart
Content: genes co-expressed with the factor in samples of this tissue

Co-expressed genes (300):
CHST6 SUZ12P1 RP11-226E21.4 RP11-308D16.2 ZNF701 KIF27 ZBTB35 ZNF761 CDC14A ZNF778 ZNF876P CREB1 USP3 ZNF845 EDRF1 MED6 ALOX12P2 SSTR2 WDR89 CFAP92 LRRC8B ZNF154 STXBP4 RP11-1023L17.1 DNAAF1
UBE2Q2P2 MTERF1 KCNB1 GTF2IP7 SUGT1 ZNF525 CHRNA5 GEMIN6 HAUS2 ZNF519 RP11-153M7.3 ZNF549 WRN RP11-252A24.2 EFCAB3 DET1 MCPH1 ZNF321P AC156455.2 SLC13A4 TULP4 KIAA2012 ZNF829 BMS1 BRI3BP
KNOP1 CCDC148 PRR4 CECR7 TCTN2 CA5B TAOK1 KIF6 ALG10 HLA-L ZNF490 GUSBP2 CCDC150P1 ZNF718 IFT38 ZNF518A DFFB ZNF19 LRRC37B ANKEF1 PARG NFATC3 GPATCH2L SYNE4 POLR1HASP
GANC ZNF28 NOL10 RCL1 PARGP1 SLC71A3P RCAN3 FABP7 AC007040.11 SCIMP ALG14 HSD17B2 MACC1 ZSCAN5A PRIM2 SMIM8 ZC3H12B CATSPERB FAM227A NBPF12 CASP8AP2 RP3-449O17.1 BPIFB1 ZNF286B RP11-646I6.3
ABRAXAS1 CLUHP3 EBPL SPATA17 CEP152 CSNK1G1 SYT16 ERCC8 LRRC37BP1 ZKSCAN7 ACVR2A MYB PKD2L2 ZNF442 LINC01347 LRRC36 ATP6AP1L ZNF322 CHST12 DCP1A SPECC1L-ADORA2A GTF2IP12 C21orf91 IQANK1 ITPRID1
HECW1 KCNJ13 SLITRK5 TPTE2P2 ZNF462 GBP6 SHISAL2A JRK SMAD1 RSRC1 BCLAF3 BMS1P1 BPHL VSIG10 ZC3H10 HSPA14 DYNAP ZNF267 ADAM20 KRT18P31 OBI1 UBE2Q2P1 DTWD1 SLC35A3 SLC24A4
FANCC SLC68A1 TNFRSF13C SETMAR CCDC200 HMGN2P46 SGO1 SIAH1 ZNF385C SLC44A3-AS1 UHRF2P1 MAL2 SMIM31 NBPF1 OPRD1 SDHAP1 ANKRD18CP PGA3 TPTEP1 ROCK1 CCDC18 RPL23AP32 ZNF578 FAR2 RP11-18B3.2
BMS1P17 ATP6V0D2 ANKRD20A3P FAM186A RRN3P1 RP11-507M3.1 LRRC74BNL RP11-1277A3.2 ZRANB1 ZNF816 ZNF788P TAC4 MRLN RAB40A TAF1A DNAAF4 RP5-1021I20.4 CTD-2116N17.1 DISC1 DGCR5 TMC7 NUGGC SENP8 MCM9 LMNTD1
ZNF625 ZNF529 TRIM17 DONSON ZFAT SMG1P6 RP11-98J23.2 COCH TANGO6 SHQ1 BMS1P2 SRARP RNF2 EIF4ENIF1 SLC35F4 ZNF550 CCR4 ENPP7P2 CIBAR1 TPH1 RHEX ADAMTS7P4 SLC22A20P RP1-274L7.4 FAM153B
SNX18P3 CSPG4P11 OR7E12P ZNF232 NKAPP1 HAPSTR1 PGCKA1 IQCH RP11-15H20.8 TPH2 DUOX1 BMS1P4 RBM4B ASRGL1 FAM135B RP11-345P4.6 AP000350.6 GUSBP1 IL40 LLNLF-187D8.1 ING5 FRG1HP PFN1P2 METTL6 CC2D2B
VDAC1P8 LRRD1 AC002429.5 INSL6 FAM178B STX17 EAF1 PGA5 DLEU1 HYCC2 LINC00680 CFAP91 PDXDC1 CCDC171 AC092835.2 ANOS2P CERS6 RP11-815J4.6 ABCC6 C12orf60 INO80D CSPG4P10 MRPS31P5 RBBP4P1 HYDIN
FER1L5 RP1-283E3.4 FAM86B1 TMEM132B CPSF1P1 DMAC2L STON1-GTF2A1L AP000304.12 RP11-1280N14.3 LASP1NB RP11-177B4.1 TMPRSS11BNL MNAT1 KCNE3 RP11-466F5.6 TPRG1 RSU1P3 ARHGEF38 CTB-167G5.6 AMZ1 RP5-867C24.1 PUS7L ZPR1P1 SCG3 RP11-467J12.4

Transcription factor: ZNF273 (zinc finger protein 273)
